GO term: heme B biosynthetic process
Species: Rattus norvegicus
Database: Gene Ontology annotations
Description: The chemical reactions and pathways resulting in the formation of heme B, a Fe(II) porphyrin complex readily isolated from the hemoglobin of beef blood, but also found in other proteins including other hemoglobins, myoglobins, cytochromes P-450, catalases, peroxidases as well as b type cytochromes.
Identifier: GO:0006785
Synonyms: haem B biosynthesis; haem B biosynthetic process; heme B anabolism; heme B biosynthesis; heme B formation; heme B synthesis
Parent terms: is a heme biosynthetic process
Aspect: biological process
Evidence codes: IEA electronic annotation; ISO sequence orthology

Genes annotated directly: involved in, IEA; ISO (6):
Ppox, Cpox, Uros, Alas1, Fech, Alad

Genes annotated directly: involved in, ISO (4):
Alas2 Urod Hmbs Flvcr1

Shown not to apply (1):
- Abcb6 (ATP binding cassette subfamily B member 6): involved in, ISO
